iModulon: PuuR
Organism: Escherichia coli K-12
Source: iModulonDB, PRECISE 278
Method: independent component analysis of RNA-seq profiles; genes with weights of opposite sign move in opposite directions
Regulator: PuuR
Function: Putrescine catabolism
Category: Miscellaneous Metabolism

Genes (7):
- puuD (gamma-glutamyl-gamma-aminobutyrate hydrolase): weight +0.267
- puuB (gamma-glutamylputrescine oxidase): weight +0.263
- puuC (gamma-glutamyl-gamma-aminobutyraldehyde dehydrogenase): weight +0.251
- puuE (4-aminobutyrate aminotransferase PuuE): weight +0.249
- puuA (glutamate-putrescine ligase): weight +0.237
- puuP (putrescine:H(+) symporter PuuP): weight +0.163
- puuR (DNA-binding transcriptional repressor PuuR): weight +0.142
